Phenotype: Decreased mitochondrial complex III activity in liver tissue
Species: Homo sapiens
Database: Human Phenotype Ontology gene annotations
Description: Decreased activity of complex III of the mitochondrion in the liver.
Identifier: HP:0006558
Parent terms: is a Abnormal hepatobiliary system physiology

Genes with this phenotype in their diseases (3):
- PNPT1 (polyribonucleotide nucleotidyltransferase 1): combined oxidative phosphorylation defect type 13 (OMIM:614932, 1/2)
- BCS1L (BCS1 ubiquinol-cytochrome c reductase complex chaperone): mitochondrial complex III deficiency nuclear type 1 (OMIM:124000)
- SLC39A8 (solute carrier family 39 member 8): SLC39A8-CDG (ORPHA:468699, occasional)
